Organism: Arabidopsis thaliana
Source: Gene Ontology annotations
Aspect: biological process
Evidence codes: IBA biological aspect of ancestor; IEA electronic annotation; IGI genetic interaction; IMP mutant phenotype

Genes annotated directly (7):
- BOP1 (Ankyrin repeat family protein / BTB/POZ domain-containing protein): acts upstream of or within, IMP PMID:12441300
- CRC (Plant-specific transcription factor YABBY family protein): involved in, IEA
- EMF1 (embryonic flower 1 (EMF1)): acts upstream of or within, IMP PMID:11487698 | involved in, IBA
- FT (PEBP (phosphatidylethanolamine-binding protein) family protein): acts upstream of or within, IGI with TSF PMID:30943325
- TFL1 (PEBP (phosphatidylethanolamine-binding protein) family protein): acts upstream of or within, IGI with FT, TSF PMID:30943325
- TSF (PEBP (phosphatidylethanolamine-binding protein) family protein): acts upstream of or within, IGI with FT PMID:30943325
- ULT1 (Developmental regulator, ULTRAPETALA): acts upstream of or within, IMP PMID:11262233

Further genes annotated to more specific terms (14):
- KNU (C2H2 and C2HC zinc fingers superfamily protein)
- CAL (K-box region and MADS-box transcription factor family protein)
- AT3G52250 (Duplicated homeodomain-like superfamily protein)
- ETT (Transcriptional factor B3 family protein / auxin-responsive factor AUX/IAA-like protein)
- RBL
- SQN (peptidyl-prolyl cis-trans isomerase / cyclophilin-40 (CYP40) / rotamase)
- STM (KNOX/ELK homeobox transcription factor)
- PUCHI (Integrase-type DNA-binding superfamily protein)
- MIF2 (mini zinc finger 2)
- BOP2 (Ankyrin repeat family protein / BTB/POZ domain-containing protein)
- HB51 (homeobox 51)
- HAT1 (Homeobox-leucine zipper protein 4 (HB-4) / HD-ZIP protein)
- AP1 (K-box region and MADS-box transcription factor family protein)
- LFY

GO term: meristem determinacy
The process in which a meristem becomes determinate (i.e. ceases to produce lateral organs and may or may not terminally differentiate).
Identifier: GO:0010022
Parent terms: is a multicellular organismal process; part of meristem maintenance
Child terms with annotated genes: floral meristem determinacy (17)
